microRNA set: mmu05016 Huntingtons disease
Species: Mus musculus
Database: miEAA, miRWalk Pathways mature

microRNAs (41):
mmu-mir-132, mmu-miR-206-3p, mmu-miR-495-3p, mmu-miR-103-3p, mmu-miR-34b-5p, mmu-miR-17-5p, mmu-miR-136-5p, mmu-miR-301b-3p, mmu-miR-30d-5p, mmu-miR-340-5p, mmu-miR-324-3p, mmu-miR-34a-5p, mmu-miR-181a-5p, mmu-miR-24-3p, mmu-miR-29b-3p, mmu-miR-19b-3p, mmu-miR-15a-5p, mmu-miR-132-3p, mmu-miR-425-5p, mmu-miR-93-5p, mmu-miR-30a-5p, mmu-miR-9-5p, mmu-miR-7b-5p, mmu-miR-181b-5p, mmu-miR-27a-3p,
mmu-miR-696, mmu-miR-381-3p, mmu-miR-124-3p, mmu-miR-223-3p, mmu-miR-297a-5p, mmu-miR-140-5p, mmu-miR-134-5p, mmu-let-7d-5p, mmu-miR-149-5p, mmu-miR-503-5p, mmu-miR-133a-3p, mmu-miR-362-5p, mmu-miR-30e-5p, mmu-let-7b-5p, mmu-miR-541-5p, mmu-miR-26a-5p
